microRNA set: SNAPC4
Species: Homo sapiens
Database: miEAA, NPInter precursor

microRNAs (1):
- hsa-mir-30c-1
